# NONHSAG032287

Organism: Homo sapiens
Source: miEAA, NPInter mature

microRNAs (2):
- hsa-miR-3167
- hsa-miR-876-5p
